arginine metabolic process
Aspergillus nidulans FGSC A4, Gene Ontology annotations

The chemical reactions and pathways involving arginine, 2-amino-5-(carbamimidamido)pentanoic acid.

Identifier: GO:0006525
Synonyms: arginine metabolism
Parent terms: is a amino acid metabolic process; is a carboxylic acid metabolic process
Child terms with annotated genes: L-arginine biosynthetic process (10); L-arginine catabolic process (2)
Aspect: biological process
Evidence codes: IBA biological aspect of ancestor; IEA electronic annotation

Genes annotated directly (2):
- agaA: involved in, IBA; IEA
- ANIA_01150 (acetylornithine transaminase): involved in, IEA

Further genes annotated to more specific terms (11):
- otaA
- ANIA_02914 (argininosuccinate lyase ARG4)
- argB (ornithine carbamoyltransferase argB)
- ANIA_01883 (argininosuccinate synthase)
- ANIA_09090 (RNA-binding protein rrmA)
- cpa-1
- argEF (bifunctional acetylglutamate kinase/N-acetyl-gamma-glutamyl-phosphate reductase)
- ANIA_05999 (carbamoyl-phosphate synthase (glutamine-hydrolyzing) CPA2)
- ornA
- arg2 (acetyl-CoA:L-glutamate N-acetyltransferase)
- amcA (protein amc-1)
